ZBTB22 (zinc finger and BTB domain containing 22)
Homo sapiens, ChEA3 tissue library, hematopoietic

Content: genes co-expressed with the factor in samples of this tissue

Co-expressed genes (300):
ANAPC2, CHPF2, ARHGEF2, TSC22D4, PBX2, INPPL1, SUN2, CLCN7, PNPLA2, PARP10, FURIN, PPP1R9B, WDTC1, LRCH4, CIC, DCAF15, AKT1, PKN1, NEURL4, ARHGAP4, ATXN7L3, CAPN1, SH3BP5L, FLNA, BAG6,
PIEZO1, TMEM259, ARHGEF1, HDAC10, ACADS, ACADVL, DGKZ, MGAT4B, PPP6R1, ZBTB7B, CICP14, EHBP1L1, ISY1-RAB43, ABHD17A, LMF2, RP11-958N24.1, MAFK, GRK2, ARHGAP45, SLC38A10, GRK6, PNPLA6, HNRNPUL1, RAB5C, GMIP,
ZNF598, MAPK8IP3, PPP1R12C, APH1A, LENG8, ACAP3, STAT6, GNAI2, LAMP1, MARK2, USP19, SDF4, ZNF768, RASAL3, TBC1D9B, PRRC2A, CYBA, FBRS, MAF1, HNRNPL, GNB2, PLXNB2, MYH9, CSNK1G2, LASP1,
MBOAT7, FBXL19, PLEKHM2, SNRNP70, SBNO2, NDOR1, WDR81, TLE5, GRINA, DPP7, PRR12, KIFC2, FLII, KDM5C, NBEAL2, PKD1P1, LSM14B, NELFB, FZR1, PACSIN2, UBALD1, FOXO4, RALY, ACTN4, U2AF2,
ZNF316, DNM2, SBF1, USF2, RP11-1212A22.1, PREX1, RAB35, DDX39B, RAB40C, OS9, TRAF7, ZDHHC8, KLF13, SENP3, GSK3A, FKBP8, REXO1, ABHD16B, CLASRP, LEMD2, ZYX, BTBD2, SH3BP1, RNF166, NUMA1,
SPI1, CDKN1B, INO80E, KLF16, ZNF865, CORO1B, CAPN15, TLN1, RIN3, WASH5P, SRRM2, OGFR, TELO2, EFHD2, DNAJB2, KCNAB2, ERF, ARHGDIA, CORO1A, TMEM102, ATXN2L, UBTF, ARAP1, GANAB, MAZ,
CSK, MYO1G, LTB4R2, SCAF1, RP3-431A14.4, VIM, CLPTM1, BRD2, ELF4, IZUMO4, ACIN1, RPS6KA4, TGFB1, CHMP4B, IMPDH1, PLXND1, MBD6, EEF2, SCYL1, CTSZ, RASGRP2, NOP53, MTA1, ACTR1B, GNB1,
EIF4H, OSBPL5, NOP9, ARFGAP1, RPL23AP42, NCOR2, MAN2B1, ZMIZ2, PBXIP1, LIMD2, NAPRT, SLC26A1, NUCB1, SLC75A1, ZNF219, DLG4, RNPEPL1, JUNB, PGAP6, FBXW5, KHNYN, SF3A2, MOGS, ZNF646, PLCB2,
USP20, RP4-816N1.8, AHNAK, CTC-281F24.5, ESRRA, TPP1, ADD1, SSH3, PPAN-P2RY11, HSF1, NPEPL1, TPT1, WAS, CITED2, MYO15B, CARD9, MGAT1, DGCR2, CNOT3, MID1IP1, MYO9B, RALGDS, HDGF, SKIC2, AC000078.5,
FMNL1, UNC13D, ZNF837, ZC3H3, CCDC188, SLC6A6, SIPA1, AC005943.2, UNC93B1, YKT6, PITPNM1, SLC52A2, INTS1, CHD3, PFKL, SH3GLB2, DNAJC5, VSIR, PCNX3, TEPSIN, RP11-343C2.11, XBP1, RELA, TMEM129, RPL26,
MYO1F, ATN1, ZNF777, PCBP1, LZTS2, PPP6R2, SYNGAP1, MIB2, P2RY4, MAP3K11, TGOLN2, HLA-A, HNRNPUL2-BSCL2, AC093162.5, USP5, MCL1, NFKBIL1, TCIRG1, RPS24, ITGB2, PHRF1, ZNF787, ARHGAP33, STAC3, GRAMD4,
ZBTB12, VASP, RPL23AP72, HLA-B, DAZAP1, RP11-488L18.4, APOBR, SART1, DDX17, G6PD, R3HDM4, TYK2, DYNLL2, CAMTA2, LRP10, RARA, SEPTIN9, TOR2A, MXD4, H1-10, NACC1, PPP1R15A, ARRB2, ATP6AP1, AMDHD2
